Set: GOBP_REGULATION_OF_T_CELL_MEDIATED_IMMUNITY
Species: Homo sapiens
Database: MSigDB 2026.2.Hs, GO biological process
Description: regulation of T cell mediated immunity
Exact source: GO:0002709

Members (101):
FADD, KLHL22, BTLA, PRKAA1, CD1E, STX7, IL4I1, ULBP3, SMAD7, IL23R, DENND1B, HFE, HSPD1, CD1A, RAET1L, B2M, TRPM4, LILRB4, HLA-C, SECTM1, WAS, ARG1, MAP3K7, SLAMF1, TBX21,
HLA-G, CYRIB, UFL1, PTPRC, IL12B, KLRD1, IL12A, CD80, MR1, IL18, IFNB1, NCKAP1L, CD1D, AGER, HLA-F, CD1B, RAET1E, YWHAG, HMGB1, PVR, HLA-H, HLA-B, CD81, FOXP3, XCL1,
NECTIN2, RAET1G, AZGP1, HLA-DRA, TNFSF4, FZD5, CLC, TRAF2, SLC22A13, FBXO38, MAPK3, IFNA2, CD274, LAG3, TNFRSF14, CCR2, CEACAM1, HLA-E, ULBP2, IL12RB1, CD7, MALT1, FCGR2B, LILRB1, ZP3,
NLRP3, ULBP1, CD55, ARID5A, RSAD2, AHR, IL6, KLRC1, PRKCZ, CD1C, HLA-A, HLA-DRB3, NMU, IL4, PDCD1, HLA-DRB1, IL1B, FUT7, IL18R1, TRAF6, IL1R1, IL23A, TNFRSF1B, ZBTB1, USP5,
RIPK3
